ROXADUSTAT
Homo sapiens, Probes & Drugs

Targets (13):
- A085R: cellular pActivity 5.64
- BBOX1 (gamma-butyrobetaine hydroxylase 1): biochemical pActivity 5.09
- EGLN1 (egl-9 family hypoxia inducible factor 1): inhibitor; biochemical pActivity 6.26; cellular pActivity 5.44
- SLC6A3 (solute carrier family 6 member 3): biochemical pActivity 5.54
- THRA (thyroid hormone receptor alpha): biochemical pActivity 7.49
- EGLN3 (egl-9 family hypoxia inducible factor 3): inhibitor; drug target
- P4HTM (prolyl 4-hydroxylase, transmembrane): inhibitor; drug target
- KDM8 (lysine demethylase 8 (putative)): biochemical pActivity 4.33
- FTO (FTO alpha-ketoglutarate dependent dioxygenase): biochemical pActivity 5.01
- SLC6A2 (solute carrier family 6 member 2): biochemical pActivity 4.7
- THRB (thyroid hormone receptor beta): cellular pActivity 7.89
- ASPH (aspartate beta-hydroxylase): biochemical pActivity 4.71
- EGLN2 (egl-9 family hypoxia inducible factor 2): inhibitor; drug target
